# FOXK2 (forkhead box K2)

Organism: Homo sapiens
Source: TransmiR v3, ChIP-seq

Level 1: binding at a predicted promoter (81):
- hsa-mir-101-1
- hsa-mir-101-2
- hsa-mir-10395
- hsa-mir-10396a
- hsa-mir-10396b
- hsa-mir-10401
- hsa-mir-106b
- hsa-mir-1184-1
- hsa-mir-12119
- hsa-mir-12132
- hsa-mir-12136
- hsa-mir-1228
- hsa-mir-1538
- hsa-mir-15a
- hsa-mir-16-1
- hsa-mir-25
- hsa-mir-26b
- hsa-mir-3135a
- hsa-mir-3150a
- hsa-mir-3159
- hsa-mir-3176
- hsa-mir-3188
- hsa-mir-3191
- hsa-mir-337
- hsa-mir-3613
- hsa-mir-3614
- hsa-mir-3648-1
- hsa-mir-3648-2
- hsa-mir-3671
- hsa-mir-3680-2
- hsa-mir-3912
- hsa-mir-3940
- hsa-mir-4530
- hsa-mir-4642
- hsa-mir-4659b
- hsa-mir-4687
- hsa-mir-4690
- hsa-mir-4713
- hsa-mir-4716
- hsa-mir-4728
- hsa-mir-4757
- hsa-mir-4800
- hsa-mir-491
- hsa-mir-5004
- hsa-mir-5088
- hsa-mir-548h-2
- hsa-mir-548v
- hsa-mir-5587
- hsa-mir-5692c-2
- hsa-mir-5705
- hsa-mir-616
- hsa-mir-630
- hsa-mir-661
- hsa-mir-665
- hsa-mir-671
- hsa-mir-6721
- hsa-mir-6724-1
- hsa-mir-6724-2
- hsa-mir-6724-3
- hsa-mir-6724-4
- hsa-mir-6730
- hsa-mir-6737
- hsa-mir-6749
- hsa-mir-6750
- hsa-mir-6764
- hsa-mir-6796
- hsa-mir-6799
- hsa-mir-6810
- hsa-mir-6825
- hsa-mir-6859-1
- hsa-mir-6859-2
- hsa-mir-6879
- hsa-mir-6883
- hsa-mir-7112
- hsa-mir-7845
- hsa-mir-7976
- hsa-mir-8072
- hsa-mir-8089
- hsa-mir-93
- hsa-mir-9898
- hsa-mir-9903

Level 2: binding at a promoter supported by high-throughput data (113):
- hsa-mir-1236
- hsa-mir-1254-1
- hsa-mir-1281
- hsa-mir-1284
- hsa-mir-1289-1
- hsa-mir-1290
- hsa-mir-1292
- hsa-mir-1294
- hsa-mir-1322
- hsa-mir-17
- hsa-mir-18a
- hsa-mir-1914
- hsa-mir-19a
- hsa-mir-19b-1
- hsa-mir-20a
- hsa-mir-210
- hsa-mir-2277
- hsa-mir-2355
- hsa-mir-26a-2
- hsa-mir-3064
- hsa-mir-30b
- hsa-mir-30d
- hsa-mir-3116-1
- hsa-mir-3122
- hsa-mir-3136
- hsa-mir-3160-1
- hsa-mir-3162
- hsa-mir-3163
- hsa-mir-3181
- hsa-mir-3610
- hsa-mir-3611
- hsa-mir-3651
- hsa-mir-3655
- hsa-mir-3666
- hsa-mir-4258
- hsa-mir-4448
- hsa-mir-4485
- hsa-mir-4512
- hsa-mir-4525
- hsa-mir-4646
- hsa-mir-4651
- hsa-mir-4657
- hsa-mir-4666a
- hsa-mir-4684
- hsa-mir-4695
- hsa-mir-4706
- hsa-mir-4714
- hsa-mir-4727
- hsa-mir-4729
- hsa-mir-4748
- hsa-mir-4749
- hsa-mir-4750
- hsa-mir-4755
- hsa-mir-4765
- hsa-mir-4781
- hsa-mir-4784
- hsa-mir-4793
- hsa-mir-484
- hsa-mir-5001
- hsa-mir-5009
- hsa-mir-5047
- hsa-mir-5091
- hsa-mir-5094
- hsa-mir-5194
- hsa-mir-5196
- hsa-mir-548aw
- hsa-mir-548d-1
- hsa-mir-548l
- hsa-mir-555
- hsa-mir-5581
- hsa-mir-5702
- hsa-mir-609
- hsa-mir-6125
- hsa-mir-628
- hsa-mir-635
- hsa-mir-638
- hsa-mir-641
- hsa-mir-647
- hsa-mir-648
- hsa-mir-6504
- hsa-mir-6506
- hsa-mir-6719
- hsa-mir-6751
- hsa-mir-6755
- hsa-mir-6759
- hsa-mir-6766
- hsa-mir-6769a
- hsa-mir-6780a
- hsa-mir-6791
- hsa-mir-6793
- hsa-mir-6798
- hsa-mir-6800
- hsa-mir-6816
- hsa-mir-6818
- hsa-mir-6831
- hsa-mir-6832
- hsa-mir-6833
- hsa-mir-6834
- hsa-mir-6850
- hsa-mir-6851
- hsa-mir-6857
- hsa-mir-6866
- hsa-mir-6873
- hsa-mir-6878
- hsa-mir-6894
- hsa-mir-6895
- hsa-mir-7106
- hsa-mir-766
- hsa-mir-7854
- hsa-mir-877
- hsa-mir-92a-1
- hsa-mir-933
- hsa-mir-942
